Peropteryx kappleri: curated Gene Ontology annotations
Source: UniProt-GOA
Evidence codes: ISS sequence or structural similarity

mitochondrial inner membrane (cellular component, GO:0005743)
- MT-ND2 (NADH-ubiquinone oxidoreductase chain 2): located in, ISS

NADH dehydrogenase (ubiquinone) activity (molecular function, GO:0008137)
- MT-ND2: enables, ISS
